# MALAT1

Organism: Homo sapiens
Source: miEAA, miRTarBase mature

microRNAs (13):
hsa-miR-1297, hsa-miR-141-3p, hsa-miR-146b-5p, hsa-miR-200a-3p, hsa-miR-200b-3p, hsa-miR-200c-3p, hsa-miR-202-3p, hsa-miR-204-5p, hsa-miR-22-3p, hsa-miR-23c, hsa-miR-375-3p, hsa-miR-429, hsa-miR-9-5p
